Organism: Drosophila melanogaster
Source: Alliance of Genome Resources disease annotations
Evidence codes: IEA electronic annotation

Associated genes (1):
- anne (anne boleyn): implicated via orthology, IEA based on YPK9 (Sce)

Disease: juvenile-onset Parkinson's disease
An early-onset Parkinson's disease that is characterized by onset of motor symptoms prior to 21 years of age.
Identifier: DOID:0060893
Synonyms: juvenile-onset Parkinson disease
Parent terms: is a early-onset Parkinson's disease
